seminiferous tubule development
Homo sapiens, Gene Ontology annotations

The reproductive developmental process whose specific outcome is the progression of the seminiferous tubule over time, from its formation to the mature structure. Seminiferous tubules are ducts located in the testicles, and are the specific location of meiosis, and the subsequent creation of gametes, namely spermatozoa.

Identifier: GO:0072520
Parent terms: is a tube development; is a reproductive structure development; is a animal gross anatomical part developmental process; part of male gonad development
Aspect: biological process
Evidence codes: IEA electronic annotation; ISS sequence or structural similarity

Genes annotated directly (4):
- ING2 (inhibitor of growth family member 2): involved in, IEA; ISS PMID:21124965
- INHBB (inhibin subunit beta B): involved in, IEA
- FER (FER tyrosine kinase): involved in, IEA
- ADGRG1 (adhesion G protein-coupled receptor G1): involved in, IEA
